Disease: Cardiomegaly
Species: Homo sapiens
Database: Rat Genome Database disease ontology annotations
Description: Enlargement of the HEART, usually indicated by a cardiothoracic ratio above 0.50. Heart enlargement may involve the right, the left, or both HEART VENTRICLES or HEART ATRIA. Cardiomegaly is a nonspecific symptom seen in patients with chronic systolic heart failure (HEART FAILURE) or several forms of CARDIOMYOPATHIES.
Identifier: DOID:9003936
Synonyms: Cardiac Hypertrophy; Enlarged Heart; Heart Enlargement; Heart Hypertrophy
Parent terms: is a heart disease; is a Hypertrophy
Child terms with annotated genes: hypertrichotic osteochondrodysplasia Cantu type (2); geleophysic dysplasia (3); dilated cardiomyopathy (383); Biventricular Hypertrophy (5); Left Ventricular Hypertrophy (164); Right Ventricular Hypertrophy (132)
Further genes annotated only to more specific terms: 483
Evidence codes: EXP inferred from experiment; IAGP association of genotype and phenotype; IDA direct assay; IEP expression pattern; IMP mutant phenotype; ISO sequence orthology

Genes annotated directly (261):
- PRKCZ: EXP from CTD PMID:27094369
- CAMK2D: treatment, ISO PMID:26619200
- RRAD: EXP from CTD PMID:18056528; ISO PMID:18056528
- AGT: EXP from CTD PMID:11403367; ISO PMID:19779471; ISO PMID:21367774; 1 more | treatment, ISO PMID:23188126
- PRKD1: IMP PMID:16648482; ISO PMID:16648482; ISO PMID:24161911 | ameliorates, ISO PMID:18287012; ISO PMID:36172952
- MIR145: ISO PMID:35139769 | treatment, ISO PMID:35139769
- TOP3A: IAGP from ClinVar PMID:24509834; IAGP from ClinVar PMID:25741868
- MTOR: ISO PMID:20861467
- ADRA1B: EXP from CTD PMID:11278430
- KL: treatment, ISO PMID:23225045
- STK11: ISO PMID:17098823
- CYP2E1: EXP from CTD PMID:18725507
- BAMBI: EXP from CTD PMID:29394407
- GSTM2: treatment, ISO PMID:23528973
- RAC1 (Rac family small GTPase 1): ISO PMID:16651530
- PIN1: ISO PMID:23487407
- GPX3: treatment, ISO PMID:23528973
- IL33R (interleukin 33 receptor): severity, ISO PMID:17492053
- CHD7: IAGP from ClinVar
- B3GAT3: IAGP from ClinVar PMID:16815917
- MET: ISO PMID:10489112
- PDE5A (phosphodiesterase 5A): treatment, ISO PMID:15665834
- PRKCB: EXP from CTD PMID:17121852; ISO PMID:12887134
- EDN1: EXP from CTD PMID:22198280 | severity, ISO PMID:7771559
- HAS2: ISO PMID:18196276
- ATP2A2: EXP from CTD PMID:11679415 | treatment, ISO PMID:29792884
- TRIM44 (TRIM family member 44): IEP PMID:35855640; ISO PMID:35855640 | ameliorates, ISO PMID:35855640
- STOX1 (storkhead box 1): IMP PMID:26758611
- HTR2A: ISO PMID:20005206
- ADCY10: ameliorates, ISO PMID:29466442
- NFE2L2: treatment, ISO PMID:23528973
- POGZ: IAGP from ClinVar PMID:25741868
- REN: EXP from CTD PMID:20429690; ISO PMID:15367398
- HMOX1: EXP from CTD PMID:15226216
- YY1 (YY1 transcription factor): ISO PMID:15567155
- UGCG: treatment, ISO PMID:23528973
- PARP2: treatment, ISO PMID:25281201
- MYBPC3: EXP from CTD PMID:22189562
- SRD5A1: IEP PMID:12374776
- MIR21: EXP from CTD PMID:17525252; ISO PMID:32040481
- RBCK1: EXP from CTD PMID:17121852
- ATF3: IMP PMID:11485922
- NOS3: EXP from CTD PMID:11504159; ISO PMID:17487232 | treatment, ISO PMID:29331788
- IL33: ISO PMID:17492053 | treatment, ISO PMID:17492053
- SIRT6: EXP from CTD PMID:22335191; ISO PMID:22335191
- HOTAIR: ISO PMID:27317124
- CTF1: EXP from CTD PMID:18400235
- SIRT1: treatment, ISO PMID:25281201
- BRF1: ISO PMID:18420946
- MIR208A: treatment, ISO PMID:33605072
- SLC4A1: ISO PMID:17056673
- SPP1: ISO PMID:15534078
- GLRX3: EXP from CTD PMID:16809552
- GNAQ: ISO PMID:9811897
- HRC: EXP from CTD PMID:17030629
- RB1: ISO PMID:18420946
- ATG16L1: treatment, ISO PMID:24998254
- CD36: treatment, ISO PMID:26036798
- VLDLR: ISO PMID:8603509
- CAV1: EXP from CTD PMID:17487232; ISO PMID:17487232
- AGTRAP (angiotensin II receptor associated protein): ISO PMID:18725581
- HTR2B: EXP from CTD PMID:15302781
- FADS2 (fatty acid desaturase 2): treatment, ISO PMID:24284026
- TOMM70: ISO PMID:25022898
- KDM4A: ISO PMID:21555854
- GSN: EXP from CTD PMID:30240538 | treatment, ISO PMID:30240538
- ANXA2: ISO PMID:10603972
- EP300: ISO PMID:23211718
- DSG2: IAGP from ClinVar PMID:16199547; ISO PMID:26708424
- HSF1: treatment, ISO PMID:25804640
- CPT1B (carnitine palmitoyltransferase 1B): EXP from CTD PMID:24330405
- NPR1: EXP from CTD PMID:20881240; ISO PMID:9405681
- OGT: ISO PMID:22128088
- AOC1: EXP from CTD PMID:6218830
- A2M: ISO PMID:12494268
- ADRA2C: EXP from CTD PMID:20083574
- EGFR: ISO PMID:15652507
- CREM: IDA PMID:15569686
- STAR: ISO PMID:19349910
- VEGFA: ISO PMID:12665660
- CYP11B1: ISO PMID:15939810
- LYN: ISO PMID:17039281
- EBF3: IAGP from ClinVar
- NPPB: EXP from CTD PMID:15942707; ISO PMID:16762434; ISO PMID:21273244 | ameliorates, ISO PMID:24275554 | treatment, ISO PMID:23905381
- HAND2: EXP from CTD PMID:29394407; ISO PMID:12359233
- CYP11B2: ISO PMID:15939810
- IRF4: ISO PMID:23589561
- TRPM4: ISO PMID:16966582
- ADRA2A (adrenoceptor alpha 2A): EXP from CTD PMID:20083574
- MMP2: ISO PMID:16327176
- MAPK8: ISO PMID:12668503
- PDGFRB: ISO PMID:11973598
- ATG5: treatment, ISO PMID:24998254
- SRI (sorcin): ISO PMID:11485922
- CEBPB: EXP from CTD PMID:29266779
- FGF21: ISO PMID:23771152
- MAP2K5: ISO PMID:11387209
- CYP1B1: EXP from CTD PMID:18725507; ISO PMID:20805442 | treatment, ISO PMID:20805442; ISO PMID:23528973
- HMGB1 (high mobility group box 1): treatment, IMP PMID:23708738
- CD44: ISO PMID:18196276
- PRKCE: ISO PMID:15792354
- TBX21: ISO PMID:29564567
- ARNT (aryl hydrocarbon receptor nuclear translocator): treatment, ISO PMID:23528973
- MEIS1: ISO PMID:26597775
- LARP7 (La ribonucleoprotein 7, transcriptional regulator): IAGP from ClinVar PMID:25741868
- RHOA: ISO PMID:17184496; ISO PMID:17316608
- LOXL1: ISO PMID:17378376
- TNF: EXP from CTD PMID:15302781
- KLK1 (kallikrein 1): IDA PMID:17137568
- LTBP2: ISO PMID:29510080
- TIMP4 (TIMP metallopeptidase inhibitor 4): ISO PMID:10067796
- POMC: EXP from CTD PMID:19039989
- MYOCD: EXP from CTD PMID:16556869
- BMP4: ISO PMID:23747723
- RPPH1: ISO PMID:27317124
- RBM10: ISO PMID:30257214
- RAMP2: ISO PMID:15680493
- SRC (SRC proto-oncogene, non-receptor tyrosine kinase): EXP from CTD PMID:18194989
- MFN2: EXP from CTD PMID:17499311; ISO PMID:27085127; ISO PMID:27565029 | treatment, ISO PMID:27847271; ISO PMID:28503736
- GSR: treatment, ISO PMID:23528973
- TRPC1: EXP from CTD PMID:17174323
- FXYD1: treatment, ISO PMID:24218169
- CS: ISO PMID:12941647
- MMP9: ISO PMID:17207419
- IL1B (interleukin 1 beta): EXP from CTD PMID:15302781; ISO PMID:15542404
- SIRT4: EXP from CTD PMID:27099261
- AVPR1A: ISO PMID:18467593
- RBP4: ameliorates, ISO PMID:25911613
- CABIN1: EXP from CTD PMID:11248077
- ACOT2: ISO PMID:15292030
- SIN3A: IAGP from ClinVar PMID:17576681
- PLD1 (phospholipase D1): EXP from CTD PMID:15988127
- PLD2: EXP from CTD PMID:15988127
- KLF5: ISO PMID:15098654
- TRIM63: EXP from CTD PMID:19168726
- SOD2: EXP from CTD PMID:19293248
- PPARD: EXP from CTD PMID:20075336; ISO PMID:15728586
- SLC8A1: ISO PMID:15615841; ISO PMID:17446477
- KCND3: ISO PMID:23747723
- IGF1R: ISO PMID:18801929
- PRKCD: ISO PMID:15792354
- SLC2A4: EXP from CTD PMID:22221582
- BAD: treatment, ISO PMID:21921241
- HAND1: ISO PMID:12359233
- STAT3: EXP from CTD PMID:10618415
- KCNQ1: IAGP from ClinVar PMID:12566525
- ERRFI1 (ERBB receptor feedback inhibitor 1): ISO PMID:19204184 | treatment, ISO PMID:19204184
- NPPA: EXP from CTD PMID:12224825; ISO PMID:26597775 | ameliorates, ISO PMID:24275554 | treatment, ISO PMID:23188126; ISO PMID:23905381
- ROCK2: EXP from CTD PMID:29394407
- GDF1: exacerbates, ISO PMID:24275554
- H19: IEP PMID:35139769; ISO PMID:27084844; ISO PMID:27317124
- GRK2: EXP from CTD PMID:11901213; ISO PMID:23969695 | severity, ISO PMID:25982117
- IL6: ISO PMID:15542404
- PLAU: treatment, ISO PMID:22160250
- PDE9A: treatment, ISO PMID:25799991; ISO PMID:28649129; ISO PMID:33464954
- MIR125B2: EXP from CTD PMID:29122578
- HIF1A: EXP from CTD PMID:15942707; ISO PMID:12665660
- ITGA3: ISO PMID:1835909
- IDH2: EXP from CTD PMID:27469509
- PLPP3: EXP from CTD PMID:28982073
- RAF1: ISO PMID:22826437
- MAP3K7: ISO PMID:27956576; ISO PMID:30854566; ISO PMID:32971071; 1 more | ameliorates, ISO PMID:30407523 | treatment, ISO PMID:26891723; ISO PMID:28821620; ISO PMID:31885808; 1 more
- MAPK1: ISO PMID:15607907
- MIR23A: ISO PMID:22084234
- GATA4: EXP from CTD PMID:16259952
- SLC25A4: treatment, ISO PMID:17210842
- ANKRD1: ISO PMID:10904011
- PTGER2: treatment, ISO PMID:33822473
- S100A1: ISO PMID:12619862
- IL6ST (interleukin 6 cytokine family signal transducer): ISO PMID:10219240
- AKT1: EXP from CTD PMID:24448315; ISO PMID:12237475
- TRPC6: ISO PMID:23212367
- RCAN1: ISO PMID:12515860
- AKAP5: EXP from CTD PMID:11248077; IDA PMID:11248077
- IGF1: EXP from CTD PMID:10547078
- NKX2-5: EXP from CTD PMID:28973413
- MAP1LC3A: treatment, ISO PMID:24998254
- AGTR1: IMP PMID:10639182; ISO PMID:11324571; ISO from CTD PMID:17350036; 1 more
- ACE: treatment, ISO PMID:24342267
- RPS6KB1: ISO PMID:16540832
- PRKAA2: EXP from CTD PMID:18812163
- DYRK1A: ISO PMID:19906449 | treatment, ISO PMID:24524606; ISO PMID:26619200
- ANXA5: ISO PMID:10603972
- CCND2: EXP from CTD PMID:15576649
- NDUFS3: ISO PMID:24388463
- HFE: ISO PMID:28720890
- SOX4 (SRY-box transcription factor 4): EXP from CTD PMID:29394407
- FGF2 (fibroblast growth factor 2): EXP from CTD PMID:10491406; ISO PMID:18196276
- NME1: ISO PMID:14559858
- ITPR2: EXP from CTD PMID:20616315
- ATP1A2: ISO PMID:15644428
- S1PR1: ISO PMID:11549339
- CRELD1: IAGP from ClinVar PMID:25741868
- PIK3CG: EXP from CTD PMID:12963636
- HES1: treatment, ISO PMID:23188126
- GAS6: EXP from CTD PMID:19564549
- MRTFA: ISO PMID:25633973
- SRF: IDA PMID:12909581
- PRKCA: EXP from CTD PMID:21565836; ISO PMID:15792354
- SHC1: EXP from CTD PMID:19168439
- TBX20: EXP from CTD PMID:29394407
- TGFB1: ISO PMID:15542404
- MIR30A: ISO PMID:23326547
- MIR223: ISO PMID:27226563
- HDAC8: treatment, ISO PMID:23868068; ISO PMID:25504627
- MYH7: ISO PMID:1703406; ISO PMID:26597775
- CD38: ISO PMID:18719074
- OPA1: ISO PMID:22406748; ISO PMID:24388463 | treatment, ISO PMID:28503736
- RELA: ISO PMID:15728586
- COX5B: ISO PMID:16132109
- UCP2: EXP from CTD PMID:25703824
- NOS1 (nitric oxide synthase 1): ISO PMID:17673519
- TNNT2: EXP from CTD PMID:17556660
- DSC2: ISO PMID:26708424
- SRSF1: treatment, ISO PMID:26619200
- FNDC5: EXP from CTD PMID:30703374
- VARS2: IAGP from ClinVar PMID:25741868
- NOTCH1: IAGP from ClinVar PMID:16025100 | treatment, ISO PMID:23188126
- RAPGEF3: ISO PMID:18323524 | susceptibility, ISO PMID:25411381
- MAP2K6 (mitogen-activated protein kinase kinase 6): ISO PMID:12750397; ISO PMID:15722372
- DMD: EXP from CTD PMID:23297412
- PPARA: EXP from CTD PMID:22198280
- CAV3: EXP from CTD PMID:19299911
- LIF: EXP from CTD PMID:15226216
- CYP11A1: ISO PMID:19349910
- CMA1: ISO PMID:11828013
- DLL4: treatment, ISO PMID:23188126
- MYC: treatment, ISO PMID:22000973
- HAMP: ISO PMID:24424338
- MYH6: EXP from CTD PMID:31078745; ISO PMID:1703406
- BECN1 (beclin 1): ISO PMID:23326547 | treatment, ISO PMID:24998254
- PPP3CA: ISO PMID:12515860; ISO PMID:21273244
- AHR: EXP from CTD PMID:24247421; ISO PMID:12665660 | treatment, ISO PMID:23528973
- LEPR: EXP from CTD PMID:40753433
- GRK3: ISO PMID:20677219
- CORIN: IAGP PMID:17485366; ISO PMID:15191894
- PPARGC1A: ISO PMID:14726475; ISO PMID:22105890
- SEC23B: IAGP from ClinVar PMID:19561605
- HDAC2: EXP from CTD PMID:18625706; ISO PMID:18849323; ISO PMID:24526703
- MIR384 (microRNA 384): EXP from CTD PMID:35510648
- APLN: EXP from CTD PMID:30634441; ISO PMID:16674982
- CYP2C18: ISO from CTD PMID:18725507
- GSK3B: EXP from CTD PMID:17901358; ISO PMID:19318234
- PAK1 (p21 (RAC1) activated kinase 1): ISO PMID:22082674
- UBTF (upstream binding transcription factor): ISO PMID:12885411
- ATP5F1D: treatment, ISO PMID:25880160
- IL18: EXP from CTD PMID:18660453
- POSTN: severity, ISO PMID:16414453
- MIR30B: ISO PMID:23326547
- CYP1A1: EXP from CTD PMID:18725507 | treatment, ISO PMID:23528973
- EGR1: ISO PMID:16025126
- HAS1: ISO PMID:18196276
- KAT8: ISO PMID:24802406 | treatment, IMP PMID:24802406
- PTEN: ISO PMID:11448956; ISO PMID:16188065
- EPAS1: ISO PMID:14608355
- LEP: EXP from CTD PMID:38906502
- IRX4: ISO PMID:11238910
- MFN1: treatment, ISO PMID:28503736
- FHL2: EXP from CTD PMID:25358972
- MT2A: EXP from CTD PMID:11309296
- AARS2: IAGP from ClinVar PMID:21549344
